# gray platelet syndrome

Organism: Xenopus tropicalis
Source: Alliance of Genome Resources disease annotations
Evidence codes: IEA electronic annotation

A blood platelet disease characterized by selective deficiency in the number and contents of platelet alpha-granules, macrothrombocytopenia, enlarged platelets, myelofibrosis, splenomegaly, and increased bleeding time that has material basis in homozygous or compound heterozygous mutation in the NBEAL2 gene on chromosome 3p21.

Associated genes (2):
- nbeal2 (neurobeachin like 2): implicated via orthology, IEA based on NBEAL2 (Hsa), Nbeal2 (Mmu)
- gfi1b (growth factor independent 1B transcription repressor): implicated via orthology, IEA based on GFI1B (Hsa)

Identifier: DOID:0111044
Synonyms: BDPLT4; GPS; gray platelet syndromes; grey platelet syndrome; grey platelet syndromes; platelet alpha-granule deficiency
Parent terms: is a autosomal recessive disease; is a blood platelet disease; is a syndrome; is a Inherited Blood Coagulation Disease
